Organism: Homo sapiens
Source: Harmonizome dataset GeneSigDB Published Gene Signatures
Set type: PubMedID
Association: gene-PubMedID associations by PubMedID of publication reporting gene signature
Measurement: association by data aggregation

Genes (244):
BTRC, SSBP2, MARS1, TMEM98, PMEL, EGR1, PBDC1, SNAI2, MGST1, TYRP1, CDK1, MTA3, DUSP1, EMP3, WNT5A, PLK1, PHLDA1, MAGEA5P, IL1RAP, MT1X, ETV4, RGCC, NPAS2, GADD45A, CDC42EP2,
SPRY1, LINC00472, GYG2, H4C15, GPC3, TXNRD1, IQGAP2, WDR44, HSPA8, S100A2, GALNT3, CRYM, VAMP8, LAMA1, FOLR1, PPP2R3A, VLDLR, TACR1, C11orf68, CD47, HIF1A, FABP3, NRG1, CD53, NR1H2,
POLD3, CYP1B1, SDC2, CSF1, TMEM50B, ST3GAL5, BCHE, MAF, CDK2, MIF, NT5E, ELMO1, CDKN1A, CD69, HSPA1L, THBD, H2AC6, BNC2, PIK3R1, FGG, ELAVL2, MT2A, SEMA4C, FBXO5, MITF,
HOXB2, CDH11, HMGA1, RASGRP1, MST1R, CRLF1, DPYSL2, TAT, USP4, IGHG1, PRSS23, SH2D1A, MARCKSL1, PRAME, EPAS1, NR4A3, KLRK1, MARCKS, GLRX, APOH, GEM, LPAR6, MAN1A1, ZNF232, PPP1R3F,
RASGRF1, MYB, ADGRF4, THBS2, CAPG, CCN1, PLA2R1, LUM, DLC1, VEGFC, MAP7, HHEX, TCEAL9, SLC35G2, FIS1, IFI16, ZFP90, MLANA, NIPAL3, PDZK1IP1, PDGFRA, SOD2, LTBP3, IRF8, PLOD2,
SLC6A8, MAGEA12, TGFBR3, VHL, KCNK2, ASNS, ITM2A, SPTSSB, PABPC4, CDC6, POSTN, GNAI1, HLF, SLCO4C1, CKS1B, PLAU, IGF1R, SPP1, IL32, CD3D, XIST, N4BP2L1, CCND1, WRN, GABBR2,
PCDHA6, RGS2, ICAM3, SFRP1, IGFBP1, UBE2C, TNFRSF11B, FOLH1, SGK1, PLA2G15, CTHRC1, IFI44, TPR, NEK2, ADGRB3, H2BC21, PTPRM, ERBB3, TP53INP1, CLEC2B, SGCB, TUBB, SELENOP, ARRDC4, CHST11,
FXYD3, SERPINF1, NTN4, TFRC, PXK, TIMP2, DAPK1, PDGFC, MBOAT7, LIX1L, DTL, CD68, CKS2, TNNI3K, HMOX1, RGP1, LCP1, PARD3, CCL21, GAGE12G, SLC29A1, SDHA, KLRC3, AGT, FILIP1L,
IL6, MCAM, PLAT, SQSTM1, SCD, FBXO11, LCP2, GBE1, ARPC1B, EDNRB, MAGEA6, SLC1A5, KLF9, VCAN, PTPN3, DCT, GHR, LAMA4, TYR, RBL1, ITGA4, GATA3, PRKD3, EGFL7, FHL2,
A2M, ARHGDIB, HSPA2, ABCA1, ITGB2, RAB31, ABI3BP, CGA, PTPRF, TIMP3, TFF1, CDH1, DMWD, GAGE2D, ADGRL2, IL33R, MCU, CASP7, COL5A1

Gene set: 17099726-SuppTable1
Study: PMID:17099726
Link: http://genesigdb.org/genesigdb/signaturedetail.jsp?signatureId=17099726-SuppTable1
